REACTOME_CHROMATIN_ORGANIZATION
Homo sapiens, MSigDB 2026.2.Hs, Reactome pathways

Chromatin organization

Exact source: R-HSA-4839726

Members (376):
H4C6, CHD9, CDK2AP2, HDAC8, H2AC18, BICRA, PRMT6, PADI6, ZZZ3, EPC1, SNRPB, YEATS4, SUV39H1, HAT1, PAF1, TAF5L, GATAD2B, SETDB2, KDM4D, H3C8, TCF19, EZH2, SS18L1, KDM6B, H2BC3,
RELA, H4C1, TBL1XR1, MORF4L2, SMARCA4, IKZF3, PHF20, H2BC18, SF3B5, H2AC6, DNMT3A, JMJD6, H4C3, PADI1, SUPT20H, EHMT2, SMARCA2, RUVBL1, SMARCD3, OGT, SGF29, BRMS1, SETD3, RTF1, H2AC13,
SETD7, H2BC14, BRWD1, CHD7, SNRPD2, SAP30L, ELP2, MSL1, U2SURP, GATAD2A, H3C12, H3C14, H4C8, SMARCC1, SF3A1, BCL11A, TAF10, KDM5B, WDR77, PHF5A, BCL7A, SETD6, ARID5B, PWWP2A, H2AC4,
ZMYND8, KDM6A, ELP5, SKIC8, ING4, SNRPF, SAP130, BICRAL, H2BC7, NKD2, REST, SMYD2, MYOD1, KDM5D, EP400, CHD4, ATXN7L3, CLOCK, PADI3, CHERP, ENY2, SF3B1, KAT7, H4C2, PUF60,
KMT5A, CBX3, H2BC21, MTA1, SF3B6, ING5, RBBP4, BRD8, SUDS3, JADE3, SNRPA1, TADA2A, SUZ12, CHD2, KDM4C, ZNF532, DR1, JADE2, MSL3, MTA3, PADI2, SF3B4, CHD1, IKZF2, DDX46,
CHD8, KAT8, H3C11, SETDB1, BRD7, KDM1A, MYOG, MBD2, SMYD3, SMARCD2, H3C13, RPS2, TCF3, H3C4, GPS2, RBBP7, SUV39H2, NCOR1, CARM1, H2BC13, CDK2AP1, H2BC8, FAM124B, DPF2, H2AC1,
KDM5C, H2BC12L, SF3A2, KMT5C, DDX42, ZNF827, PHF10, H2AJ, WDR5, KAT2A, DHX15, AEBP2, SF3A3, KMT2A, KMT5B, H2BC15, H2BC4, IKZF1, SMNDC1, ARID1B, KDM3B, H4C14, AXIN2, DPY30, SMARCC2,
HMG20B, EED, COPRS, SNRPE, KDM5A, H2AC15, NQO1, H3-3A, KDM7A, CHD3, H2AC7, H2BC26, H4C9, SMARCB1, ARID1A, G6PC1, UTY, H2BC6, H3C6, SETD1A, PBRM1, KANSL2, BCL7B, TADA3, BCL11B,
MBD3L1, PRMT3, CTNNB1, SUPT3H, KMT2C, TADA2B, SETD2, CDK4, ATF2, ZNF592, H2AC19, H2AB1, PCK1, NSD1, KAT6B, RBM17, CBX1, H2AC21, CTR9, CREBBP, H4C4, BRD9, DOT1L, BRPF1, H2BC9,
ACTL6A, H2BC1, LEO1, TRRAP, NR2C2, DPF1, SNRPB2, ELP3, H4C11, RBBP5, ELP6, RUVBL2, PRMT5, TCF12, SUPT7L, ADNP2, ZNF687, H2AC16, ATF7IP, ARID4B, KDM4A, H2BC17, NCOA2, PRMT7, EP300,
H2AC14, H4C13, ELP4, ING3, PRDM9, ASH1L, MSL2, HCFC1, NR2F2, MBD3L2, BRPF3, KDM1B, ACTL6B, H2AC12, MBIP, KDM4B, FBP1, KANSL3, MRGBP, NCOA1, KMT2D, H2AC11, H3C7, KAT6A, TAF6L,
ATXN7, SAP30, MECOM, NCOR2, H3C15, IGF2, H3-3B, SF3B3, H2AC17, PHF8, KAT2B, EHMT1, KAT14, VPS72, SNRPG, MAFK, H2AC8, H2AX, PADI4, H2BC10, SETD1B, DPF3, H3C2, NFKB1, KDM2A,
NFE2L2, TAF9, USP22, SS18, SMARCD1, PHF2, SUPT16H, HDAC2, MCRS1, JADE1, CHD5, H3C10, RIOX2, MORF4L1, ARID4A, H3C1, MEAF6, CHD6, H4C16, KMT2B, TADA1, PRDM16, H2AZ2, H4C12, H3C3,
YEATS2, TAF12, ARID2, H2AC20, H2BC12, MBD3, KDM3A, SNRPD1, DKK2, TBL1X, CCND1, UBE2I, SNRPD3, HDAC1, SSRP1, NFKB2, NSD3, PWWP2B, PHF21A, HDAC10, ASH2L, NSD2, ELP1, H2BC11, H2AC25,
SF3B2, RCOR1, CTCF, SUMO1, KAT5, PHF6, MTA2, H2BC5, H4C5, ACTB, BCL7C, KANSL1, JAK2, SAP18, KDM2B, PRMT1, ADNP, HDAC3, H4C15, PAX3, SMARCE1, DMAP1, SNRPN, CDC73, TCF4,
BRD1
